Cell type: Mesenchymal ap-1, Melanoma
Species: Homo sapiens
Database: singleCellBase
Papers: Robust gene expression programs underlie recurrent cell states and phenotype switching in melanoma
Tissue: Melanoma

Markers, PMID 32753671 (4):
- FN1 (fibronectin 1)
- IRF2 (interferon regulatory factor 2)
- NFATC2 (nuclear factor of activated T cells 2)
- SOX9 (SRY-box transcription factor 9)
